Organism: Homo sapiens
Source: Harmonizome dataset GO Biological Process Annotations
Set type: biological process
Association: gene-biological process associations from curated gene annotations
Measurement: association by literature curation

Genes (78):
- APOC1 (apolipoprotein C1)
- ATCAY (ATCAY kinesin light chain interacting caytaxin)
- ATG5 (autophagy related 5)
- ATG7 (autophagy related 7)
- ATP2B4 (ATPase plasma membrane Ca2+ transporting 4)
- BAK1 (BCL2 antagonist/killer 1)
- BAX (BCL2 associated X, apoptosis regulator)
- BDKRB2 (bradykinin receptor B2)
- BRCA1 (BRCA1 DNA repair associated)
- CAV1 (caveolin 1)
- CBLC (Cbl proto-oncogene C)
- CD300A (CD300a molecule)
- CEP43 (centrosomal protein 43)
- CNKSR3 (CNKSR family member 3)
- COMT (catechol-O-methyltransferase)
- CTBP1 (C-terminal binding protein 1)
- DDIT4 (DNA damage inducible transcript 4)
- DKK1 (dickkopf Wnt signaling pathway inhibitor 1)
- DMD (dystrophin)
- DMTN (dematin actin binding protein)
- ERRFI1 (ERBB receptor feedback inhibitor 1)
- FOXP3 (forkhead box P3)
- GPD1L (glycerol-3-phosphate dehydrogenase 1 like)
- HYAL2 (hyaluronidase 2)
- IBTK (inhibitor of Bruton tyrosine kinase)
- INPP5J (inositol polyphosphate-5-phosphatase J)
- INPP5K (inositol polyphosphate-5-phosphatase K)
- KLF15 (KLF transcription factor 15)
- LPCAT1 (lysophosphatidylcholine acyltransferase 1)
- LRRK1 (leucine rich repeat kinase 1)
- MECP2 (methyl-CpG binding protein 2)
- MLXIPL (MLX interacting protein like)
- MVP (major vault protein)
- NCK1 (NCK adaptor protein 1)
- NCK2 (NCK adaptor protein 2)
- NF2 (NF2, moesin-ezrin-radixin like (MERLIN) tumor suppressor)
- NOC2L (NOC2 like nucleolar associated transcriptional repressor)
- NTF3 (neurotrophin 3)
- PAQR3 (progestin and adipoQ receptor family member 3)
- PARD3 (par-3 family cell polarity regulator)
- PDE4D (phosphodiesterase 4D)
- PPEF2 (protein phosphatase with EF-hand domain 2)
- PPM1F (protein phosphatase, Mg2+/Mn2+ dependent 1F)
- PPP2CA (protein phosphatase 2 catalytic subunit alpha)
- PPP2R1A (protein phosphatase 2 scaffold subunit Aalpha)
- PRKCD (protein kinase C delta)
- PRKCZ (protein kinase C zeta)
- PSEN1 (presenilin 1)
- PTK6 (protein tyrosine kinase 6)
- PTPN2 (protein tyrosine phosphatase non-receptor type 2)
- PTPN6 (protein tyrosine phosphatase non-receptor type 6)
- RACK1 (receptor for activated C kinase 1)
- SAMSN1 (SAM domain, SH3 domain and nuclear localization signals 1)
- SEMA4D (semaphorin 4D)
- SET (SET nuclear proto-oncogene)
- SFRP1 (secreted frizzled related protein 1)
- SFRP2 (secreted frizzled related protein 2)
- SH3BP5 (SH3 domain binding protein 5)
- SIN3A (SIN3 transcription regulator family member A)
- SIRT1 (sirtuin 1)
- SIRT2 (sirtuin 2)
- SMAD7 (SMAD family member 7)
- SNCA (synuclein alpha)
- SNTA1 (syntrophin alpha 1)
- SNX6 (sorting nexin 6)
- SOCS1 (suppressor of cytokine signaling 1)
- SOCS4 (suppressor of cytokine signaling 4)
- SOCS5 (suppressor of cytokine signaling 5)
- SPI1 (Spi-1 proto-oncogene)
- SPINK1 (serine peptidase inhibitor Kazal type 1)
- SPRED1 (sprouty related EVH1 domain containing 1)
- SPRED2 (sprouty related EVH1 domain containing 2)
- SPRY2 (sprouty RTK signaling antagonist 2)
- SRCIN1 (SRC kinase signaling inhibitor 1)
- TAF7 (TATA-box binding protein associated factor 7)
- TWIST1 (twist family bHLH transcription factor 1)
- ZFYVE28 (zinc finger FYVE-type containing 28)
- ZGPAT (zinc finger CCCH-type and G-patch domain containing)

Gene list: negative regulation of cellular amine metabolic process
Any process that stops, prevents, or reduces the frequency, rate or extent of the chemical reactions and pathways involving amines. (Gene Ontology, GO_0033239)
Link: http://amigo.geneontology.org/amigo/term/GO:0033239
